Transcription factor: HOXD11 (homeobox D11)
Species: Homo sapiens
Database: ChEA3, ARCHS4 co-expression library
Content: the 300 genes whose expression follows the factor's most closely across public RNA-seq samples

Co-expressed genes (300):
HOXD10, HOXD9, HOXD13, IRS4, HOXA11, ZNF703, HOXC4, SPACA5B, HOXC11, FOXC1, HOXA10, ZNF503, AMOT, CDKN2A, HOXB6, HOXD4, SAMD11, ZNF768, HOXD8, MAZ, CSNK1E, HOXB9, HOXC6, MYBBP1A, SPEN,
BCOR, ADRA2C, HOXC10, HMX1, ADRA1D, CDT1, SMC1A, HOXA6, SRCAP, RNF40, HOXD12, HCFC1, HOXD3, CDK16, HOXA5, ISL2, LMNB2, KLHL15, TICRR, PAX2, HES4, PKN3, POLE, HOXA13, DDX11,
MTA1, KIF7, UBA1, PARP1, HOXA2, NAA10, KDM5C, HOXA9, GTF3C1, ZNF598, MBD3, CDC25A, HOXB3, RPS2, TMEM132E, PIP5K1A, HEY1, TRIP6, NID1, SERBP1, PRPF8, TBX1, UGT3A2, RAC3, ZNF711,
TCOF1, CAD, IQGAP3, MDC1, PRRC2A, ESPL1, SMO, H2AX, DHFR, KCTD15, HNRNPUL1, RECQL4, PRRC2B, SETD1A, SF3A2, RPS4X, EEF2, UBE2S, SSRP1, ILF3, HOXA3, ENTREP3, EXO1, NT5C3B, FBXO17,
MEOX2, RRP1B, MNX1, MYBL2, CHAF1A, DKK2, PRKDC, FKBP10, LRP3, NR2F2, SENP3, HOXC12, HUWE1, FBXL19, SCML1, ZNF282, UBE2M, INCENP, ADAMTS1, ANKRD52, NUP205, CDH24, A4GNT, TBX18, RPS8,
TRRAP, RPL36A, ATAD3A, GCN1, ENTR1, TRAP1, CHERP, SIX1, GOLGA2P7, SRM, E2F1, TIMP4, UNC5B, PRC1, THOP1, UBAP2L, PKMYT1, FOXRED2, HOXC13, DDX54, LOC102724560, PRCC, TOMM20, MRPL12, SIGMAR1,
PES1, IGF2BP1, SF3B3, HNRNPAB, RBM42, ALX4, DHX37, CDC42EP1, RANGAP1, SCARF2, BRD2, MTND4LP18, PCOLCE, RNF187, RBBP7, KMT2D, FOXD1, CHCHD10, IRF2BP1, PLS3, IRAK1, HOXC9, NME4, KIF18B, EMILIN3,
HASPIN, PPP5C, HOXB8, RPS15, SYDE1, KIF26A, ALYREF, WDR5, SLC25A10, PA2G4, RCC1, ZNF629, RAD54L, DUS1L, FOXM1, RPL6P9, POLR2A, CAPN15, ICMT, CCT3, OSR2, U2AF2, NCAPD3, ZMYND19, NT5DC2,
HAUS5, UBA2, ADGRA2, NOC2L, FANCI, STRN4, FZD1, FOXL2, DAZAP1, HS3ST3A1, STUB1, PDLIM4, AK2, ATF4, KDELR1, PHB2, MTHFD1, PRDM13, PTMS, DHX30, POLD2, PTK7, DBI, PRMT5, SMG5,
FANCA, RPS2P5, EMD, HOXA4, CKB, PELP1, HNRNPL, DZIP1, NSD1, WIZ, PRPS1, TYMS, NCLN, URB2, TMEM201, UBALD1, NUP188, LRRC59, PHGDH, SIX5, RANBP1, DFFA, ZNF512B, SIX2, RNPS1,
INO80E, EIF5A, AKT1S1, LIPI, CDKN2C, XRCC3, RPS17, GAS1, ERF, CYP4F22, GANAB, DEPDC1, NONO, RPL31P54, KHSRP, RPL4, CCT7, C1QBP, GLO1, CCDC124, RRP1, HNRNPU, SRRT, SKP2, MIF,
RUVBL2, PWP2, MCM4, TRIM28, KPNB1, SAMD4B, SLC7A1, TRIP13, SNRPA, NKX2-5, NUP133, LRFN1, DTL, LINC02572, AP3D1, RPS10, GAL, PRPF19, TNPO2, PGAM5, EIF4G1, ECI1, NPM3, ARHGDIA, NCAPD2
